# sphingolipid biosynthetic process

Organism: Rattus norvegicus
Source: Gene Ontology annotations
Aspect: biological process
Evidence codes: IBA biological aspect of ancestor; IEA electronic annotation; ISO sequence orthology; ISS sequence or structural similarity

The chemical reactions and pathways resulting in the formation of sphingolipids, any of a class of lipids containing the long-chain amine diol sphingosine or a closely related base (a sphingoid).

Genes annotated directly (4):
- Degs2 (delta(4)-desaturase, sphingolipid 2): acts upstream of or within, ISO | involved in, IEA
- Elovl1 (ELOVL fatty acid elongase 1): involved in, IBA; IEA; ISO
- Kdsr (3-ketodihydrosphingosine reductase): acts upstream of or within, ISO | involved in, IEA; IBA; ISO
- Sptlc2 (serine palmitoyltransferase, long chain base subunit 2): acts upstream of or within, ISO | involved in, ISS; ISO

Genes annotated directly: involved in, IEA (5):
B3gnt5, Degs1l1, Degs1, Degs1l2, Gdf1

Genes annotated directly: involved in, IBA (7):
- Elovl2 (ELOVL fatty acid elongase 2)
- Elovl3 (ELOVL fatty acid elongase 3)
- Elovl4 (ELOVL fatty acid elongase 4)
- Elovl5 (ELOVL fatty acid elongase 5)
- Elovl6 (ELOVL fatty acid elongase 6)
- Elovl7 (ELOVL fatty acid elongase 7)
- Hacd3 (3-hydroxyacyl-CoA dehydratase 3)

Genes annotated directly: involved in, ISO (4):
Acer1, Cers1, Hacd1, Hacd2

Genes annotated directly: acts upstream of or within, ISO (7):
Cerkl, Cers2, Cers3, Cers4, Cers5, Cers6, Sptlc1

Further genes annotated to more specific terms (57):
A3galt2 A4galt Abca2 Abca8 Acer2 Acer3 Agk Alox12b Aloxe3 Asah1 Asah2 B3galt4 B4galnt1 B4galt4 B4galt5 B4galt6 Cert1 Cyp4f39 Fa2h Fut4 Fut9 Gal3st1 Gba1 Mecr Osbp
P2rx1 P2rx7 Pemt Plekha8 Pnpla1 Samd8 Sgms1 Sgms2 Smpd1 Smpd2 Smpd4 Smpd5 Sphk1 Sphk2 Sptlc3 Sptssa St3gal1 St3gal2 St3gal3 St6galnac3 St6galnac5 St6galnac6 St8sia2 St8sia3 St8sia4
St8sia5 St8sia6 Tlcd3b Tm9sf2 Ugcg Ugt8 Vapa

Identifier: GO:0030148
Synonyms: sphingolipid anabolism; sphingolipid biosynthesis; sphingolipid formation; sphingolipid synthesis
Parent terms: is a sphingolipid metabolic process; is a lipid biosynthetic process
Child terms with annotated genes: sphinganine-1-phosphate biosynthetic process (1); sphingomyelin biosynthetic process (16); glycosphingolipid biosynthetic process (32); ceramide biosynthetic process (55); sphingoid biosynthetic process (13); ceramide phosphoethanolamine biosynthetic process (1)
